GO term: embryonic forelimb morphogenesis
Species: Macaca mulatta
Database: Gene Ontology annotations
Description: The process, occurring in the embryo, by which the anatomical structures of the forelimb are generated and organized. The forelimbs are the front limbs of an animal, e.g. the arms of a human.
Identifier: GO:0035115
Parent terms: is a embryonic limb morphogenesis; is a forelimb morphogenesis
Aspect: biological process
Evidence codes: IEA electronic annotation

Genes annotated directly: involved in, IEA (6):
CACNA1C, NIPBL, OSR1, TBX3, TBX5, WNT7A
